# mucopolysaccharidosis IV

Organism: Xenopus tropicalis
Source: Alliance of Genome Resources disease annotations
Evidence codes: IEA electronic annotation

A mucopolysaccharidosis characterized by a deficiency of the lysosomal enzymes galactose 6-sulfate sulfatase (Type A) or beta-galactosidase (Type B) needed to break down the keratan sulfate sugar chain.

Associated genes (2):
- galns (galactosamine (N-acetyl)-6-sulfatase): implicated via orthology, IEA based on Galns (Mmu)
- glb1 (galactosidase beta 1): implicated via orthology, IEA based on GLB1 (Hsa)

Identifier: DOID:12804
Synonyms: deficiency of chondroitinsulphatase; deficiency of N-acetylgalactosamine-6-sulphatase; eccentro osteochondrodysplasia; eccentroosteochondrodysplasia; Eccentroosteochondrodysplasias; eccentro-osteochondrodysplasias
Parent terms: is a mucopolysaccharidosis
Child terms with annotated genes: mucopolysaccharidosis IVA (1); mucopolysaccharidosis type IVB (1)
